Organism: Danio rerio
Source: Alliance of Genome Resources curated wild-type expression
Aspect: zebrafish anatomy

Genes expressed here (32):
- cadm1a (cell adhesion molecule 1a): (Adult, RNA in situ) PMID:18095341
- cadm1b (cell adhesion molecule 1b): (Adult, RNA in situ) PMID:18095341
- cadm2b (cell adhesion molecule 2b): (Adult, RNA in situ) PMID:18095341
- cadm3 (cell adhesion molecule 3): (Larval:Days 7-13, immunohistochemistry) PMID:21456004
- cadm4 (cell adhesion molecule 4): (Adult, RNA in situ) PMID:18095341
- celsr3 (cadherin, EGF LAG seven-pass G-type receptor 3): (Larval:Protruding-mouth, RNA in situ) PMID:21852962; (Larval:Day 4, RNA in situ) PMID:21852962
- dyrk1aa (dual-specificity tyrosine-(Y)-phosphorylation regulated kinase 1A, a): (Larval:Day 5, RNA in situ) PMID:34090874
- dyrk1ab (dual-specificity tyrosine-(Y)-phosphorylation regulated kinase 1A, b): (Larval:Day 5, RNA in situ) PMID:34090874
- gjd2a: (Hatching:Long-pec, RNA-seq) PMID:34083742; (Hatching:Pec-fin, RNA-seq) PMID:34083742; 3 more
- gjd2b (gap junction protein delta 2b): (Larval:Day 5, RNA-seq) PMID:34083742; (Hatching:Pec-fin, RNA-seq) PMID:34083742; 3 more
- gnao1b (G protein subunit alpha o1b): (Adult, RNA in situ) PMID:39475940
- gnrhr4 (gonadotropin releasing hormone receptor 4): (Adult, RNA in situ) PMID:28400274
- grm6a (glutamate metabotropic receptor 6a): (Adult, RNA in situ) PMID:39475940
- grm6b (glutamate metabotropic receptor 6b): (Adult, RNA in situ) PMID:39475940
- inaa (internexin neuronal intermediate filament protein, alpha a): (Adult, immunohistochemistry) PMID:27159642
- isl1a (ISL LIM homeobox 1a): (Larval:Day 4, immunohistochemistry) PMID:16457994; (Larval:Protruding-mouth, RNA in situ) PMID:19344499
- lin7a (lin-7 cell polarity scaffold A): (Larval:Day 5, immunohistochemistry) PMID:17436278; (Larval:Protruding-mouth, immunohistochemistry) PMID:17436278
- lzts2a (leucine zipper, putative tumor suppressor 2a): (Larval:Day 4, RNA in situ) PMID:22057270
- neurod4 (neuronal differentiation 4): (Pharyngula:Prim-25, RNA in situ) PMID:28926578; (Hatching:Long-pec, RNA in situ) PMID:28926578
- opn4.1 (opsin 4.1): (Adult, RNA in situ) PMID:21833582
- opn4a (opsin 4a (melanopsin)): (Adult, RNA in situ) PMID:21833582
- opn4b (opsin 4b): (Adult, RNA in situ) PMID:21833582
- opn4xa (opsin 4xa): (Adult, RNA in situ) PMID:21833582
- opn4xb (opsin 4xb): (Adult, RNA in situ) PMID:21833582
- opn8a (opsin 8, group member a): (Adult, RNA in situ) PMID:26450929
- opn9 (opsin 9): (Adult, RNA in situ) PMID:27167972
- prkcbb (protein kinase C, beta b): (Larval:Protruding-mouth, immunohistochemistry) PMID:18667622
- prox1a (prospero homeobox 1a): (Larval:Protruding-mouth, immunohistochemistry) PMID:20549708
- trpm1a (transient receptor potential cation channel, subfamily M, member 1a): (Adult, RNA in situ) PMID:39475940
- vim (vimentin): (Adult, immunohistochemistry) PMID:9860133
- vsx1 (visual system homeobox 1 homolog, chx10-like): (Hatching:Long-pec, RNA in situ) PMID:25999792; (Larval:Protruding-mouth, RNA in situ) PMID:24627485; 2 more
- vsx2 (visual system homeobox 2): (Hatching:Long-pec, immunohistochemistry) PMID:27546533; (Larval:Day 5, RNA in situ) PMID:33987914

Further genes annotated to more specific terms (1):
- nup62l (nucleoporin 62 like)

Structure: retinal bipolar neuron
A bipolar neuron found in the retina and having connections with photoreceptors cells and neurons in the inner plexiform layer.
Identifier: ZFA:0009318
Parent terms: is a bipolar neuron
Child terms with annotated genes: cone retinal bipolar cell (1)
